Phenotype: viable vegetative cell
Species: Schizosaccharomyces pombe
Database: PomBase single-locus phenotype annotations
Description: A cell phenotype in which a vegetatively growing cell is viable.
Identifier: FYPO:0001491
Synonyms: viable cell during vegetative growth
Parent terms: is a viable cell; is a cellular physical quality phenotype during vegetative growth
Child terms with annotated genes: viable small vegetative cell (84); viable vegetative cell with normal cell shape (44); viable vegetative cell with normal cell morphology (3125); viable vegetative cell with abnormal cell shape (758); viable swollen vegetative cell (22); viable swollen elongated vegetative cell (12)
Further genes annotated only to more specific terms: 3537

Genes whose perturbation gives this phenotype (177):
- ade6: ade6-L469 (partial_amino_acid_deletion, Not assayed or wild type, cell growth assay) PMID:3221399
- adg1: adg1delta (deletion, cell growth assay) PMID:27168121
- agl1: agl1delta (deletion, cell growth assay) PMID:27168121
- ags1: ags1+ (wild_type, Knockdown, microscopy) PMID:22891259
- alg3: alg3delta (deletion, cell growth assay) PMID:27168121
- alm1: alm1delta (deletion, cell growth assay) PMID:28974540
- alp11: alp11-1-163 (partial_amino_acid_deletion, Not assayed or wild type, cell growth assay) PMID:10473641
- alp14: alp14delta (deletion, cell growth assay) PMID:11432827
- alp31: alp31delta (deletion, cell growth assay) PMID:10978278
- arg1: arg1delta (deletion, cell growth assay) PMID:27168121
- ask1: ask1delta (deletion, cell growth assay) PMID:16079914
- atp1: atp1-A2313 (partial_amino_acid_deletion, Not assayed or wild type, Other) PMID:1824697; atp1-R351 (amino_acid_mutation, Not assayed or wild type, Other) PMID:1824697
- blt1: blt1delta (deletion, cell growth assay) PMID:27168121
- brc1 (BRCT domain protein Brc1): brc1delta (deletion, cell growth assay) PMID:27168121
- bsd1: bsd1delta (deletion, cell growth assay) PMID:27168121
- bun62: bun62delta (deletion, cell growth assay) PMID:27168121
- byr1: byr1delta (deletion, cell growth assay) PMID:3042386
- cam1: cam1-E106V (amino_acid_mutation, Overexpression, cell growth assay) PMID:7657644; cam1-E12 (amino_acid_mutation, Overexpression, cell growth assay) PMID:7657644; cam1-E14 (amino_acid_mutation, Overexpression, cell growth assay) PMID:7657644; 9 more
- cbp1: cbp1::ura4 (disruption, Not assayed or wild type, cell growth assay) PMID:10733588
- ccc2 (Cu(2+) transporting ATPase Ccc2): ccc2delta (deletion, cell growth assay) PMID:27168121
- cdc2: cdc2-Y15F (amino_acid_mutation, Overexpression, cell growth assay) PMID:9398669
- cds1: cds1delta (deletion, cell growth assay) PMID:12724426
- cek1: cek1delta (deletion, cell growth assay) PMID:8065367
- chk1: chk1delta (deletion, microscopy) PMID:7796804
- chp2: chp2delta (deletion, cell growth assay) PMID:27168121
- chr4: chr4delta (deletion, cell growth assay) PMID:27168121
- cid13: cid13delta (deletion, cell growth assay) PMID:27168121
- cig2: cig2delta (deletion, cell growth assay) PMID:8264644
- cki1: cki1delta (deletion, cell growth assay) PMID:27168121
- cnp3: cnp3delta (deletion, cell growth assay) PMID:19758558
- coq8: coq8delta (deletion, cell growth assay) PMID:14695938
- cox18: cox18delta (deletion, cell growth assay) PMID:27168121
- cta3: cta3delta (deletion, cell growth assay) PMID:10428498
- cue1 (CUE domain-containing Cue1/4 family protein): cue1delta (deletion, cell growth assay) PMID:27168121
- cul4: cul4delta (deletion, cell growth assay) PMID:27168121
- dad2: dad2delta (deletion, cell growth assay) PMID:17352737
- dam1: dam1delta (deletion, cell growth assay) PMID:16079915; dam1delta (deletion, cell growth assay) PMID:16079914
- dbs2: dbs2delta (deletion, cell growth assay) PMID:27168121
- dfp1 (Hsk1-Dfp1 kinase complex regulatory subunit Dfp1): him1delta154-193 (partial_amino_acid_deletion, Not assayed or wild type, cell growth assay) PMID:10409743
- dis1: dis1delta (deletion, cell growth assay) PMID:7628693
- dis2: dis2-11 (amino_acid_mutation, Not assayed or wild type, cell growth assay) PMID:2544298
- dlc2 (dynein light chain Dlc2): dlc2delta (deletion, microscopy) PMID:11907273
- dmc1: dmc1delta (deletion, cell growth assay) PMID:10908327
- dpc13: dpc13delta (deletion, cell growth assay) PMID:27168121
- dss1: dss1-49 (partial_amino_acid_deletion, Not assayed or wild type, cell growth assay) PMID:15990877
- ecl2: ecl2delta (deletion, cell growth assay) PMID:27168121
- edc1: edc1delta (deletion, cell growth assay) PMID:27168121
- emc5: emc5delta (deletion, cell growth assay) PMID:27168121
- emi5: sdh5delta (deletion, cell growth assay) PMID:27168121
- end3: end3delta (deletion, cell growth assay) PMID:27168121
- fet4: fet4delta (deletion, cell growth assay) PMID:27168121
- fex2: fex2delta (deletion, cell growth assay) PMID:27168121
- fim1: fim1delta (deletion, cell growth assay) PMID:27168121
- fsv1: fsv1delta (deletion, cell growth assay) PMID:25378562
- gap1: gap1delta (deletion, cell growth assay) PMID:27168121
- gef3: gef3delta (deletion, cell growth assay) PMID:27168121
- gfh1: gfh1delta (deletion, cell growth assay) PMID:17021256; gfh1delta (deletion, cell growth assay) PMID:15004232
- gpd2: gpd2delta (deletion, cell growth assay) PMID:8704325
- hmo1: hmo1delta (deletion, cell growth assay) PMID:27168121
- ilv5 (acetohydroxyacid reductoisomerase): ilv5delta (deletion, cell growth assay) PMID:27168121
- klp2: klp2delta (deletion, cell growth assay) PMID:11694582
- klp5: klp5delta (deletion, cell growth assay) PMID:27168121
- kms2: kms2delta (deletion, cell growth assay) PMID:24963130
- lam3: lam3delta (deletion, cell growth assay) PMID:27168121
- lig4: lig4delta (deletion, cell growth assay) PMID:27168121
- lkh1 (dual-specificity): lkh1delta (deletion, cell growth assay) PMID:12565823
- mad3: mad3delta (deletion, cell growth assay) PMID:11909965
- mcm2: mcm2-M9+NLS (fusion_or_chimera, Not assayed or wild type, cell growth assay) PMID:10588642
- mdb1 (BRCT domain protein Mdb1): mdb1delta (deletion, cell growth assay) PMID:27168121
- mdm31 (protein Mdm31): mdm31delta (deletion, cell growth assay) PMID:25483891
- mei3: mei3+ (wild_type, Overexpression, microscopy) PMID:3034608
- met26: met26delta (deletion, cell growth assay) PMID:27168121
- mis20: mis20delta (deletion, microscopy) PMID:24774534
- mkh1: mkh1delta (deletion, cell growth assay) PMID:27168121
- mns1: mns1delta (deletion, cell growth assay) PMID:27168121
- mod21: mod21delta (deletion, cell growth assay) PMID:17021256
- mor2: mor2-786 (nucleotide_mutation, Not assayed or wild type, cell growth assay) PMID:23649273
- mre11: mre11delta (deletion, cell growth assay) PMID:7885834
- mug133: mug133delta (deletion, cell growth assay) PMID:27168121
- nak1: nak1-125 (amino_acid_mutation, Not assayed or wild type, cell growth assay) PMID:23649273
- nda3: nda3-KM311 (amino_acid_mutation, Not assayed or wild type, cell growth assay) PMID:11909965
- ndk1 (nucleoside diphosphate kinase Ndk1): ndk1delta (deletion, cell growth assay) PMID:7499258
- ned1: ned1delta (deletion, cell growth assay) PMID:12376568
- nhe1: nhe1delta (deletion, cell growth assay) PMID:27168121
- och1: och1delta (deletion, cell growth assay) PMID:27168121
- oga1: oga1delta (deletion, cell growth assay) PMID:23640107
- ogm1: ogm1delta (deletion, cell growth assay) PMID:15948957
- ogm4: ogm4delta (deletion, cell growth assay) PMID:15948957
- omh6: omh6delta (deletion, cell growth assay) PMID:27168121
- orb6: orb6-25 (unknown, Not assayed or wild type, cell growth assay) PMID:23649273
- pac3: pac3delta (deletion, cell growth assay) PMID:27168121
- pas1: pas1delta (deletion, cell growth assay) PMID:27168121
- pck2: pck2delta (deletion, cell growth assay) PMID:27168121
- pet802: pet802delta (deletion, cell growth assay) PMID:27168121
- pkl1 (kinesin-14 family minus-end directed microtubule motor Pkl1): pkl1delta (deletion, cell growth assay) PMID:11694582
- pld1 (phospholipase D Pld1): pld1delta (deletion, cell growth assay) PMID:27168121
- pmo25: pmo25-35 (amino_acid_mutation, Not assayed or wild type, cell growth assay) PMID:23649273
- ppa1: ppa1::ura4+ (disruption, Null, cell growth assay) PMID:2170029
- ppa2: ppa2::ura4+ (disruption, Null, cell growth assay) PMID:2170029
- ppk18 (serine/threonine protein kinase Ppk18): ppk18delta (deletion, cell growth assay) PMID:27168121
- ppt1: ppt1delta (deletion, cell growth assay) PMID:14695938
- ptl1: ptl1delta (deletion, cell growth assay) PMID:22592553
- ptl2: ptl2delta (deletion, cell growth assay) PMID:22592553
- ptl3: ptl3delta (deletion, cell growth assay) PMID:22592553
- qtr2: qtr2delta (deletion, cell growth assay) PMID:27168121
- rad1: rad1delta (deletion, cell growth assay) PMID:12724426
- rad16: rad16delta (deletion, cell growth assay) PMID:27168121
- rad26: rad26delta (deletion, cell growth assay) PMID:12724426
- rad3: rad3delta (deletion, cell growth assay) PMID:12724426
- rad51: rad51delta (deletion, cell growth assay) PMID:12724426
- rad52: rad52delta (deletion, cell growth assay) PMID:12724426
- rad54: rad54delta (deletion, cell growth assay) PMID:12724426
- rad55: rad55delta (deletion, cell growth assay) PMID:12724426
- rad8: rad8delta (deletion, cell growth assay) PMID:8290359
- rad9: rad9delta (deletion, cell growth assay) PMID:1852603
- rep2: rep2delta (deletion, cell growth assay) PMID:7588609
- rga10: rga10delta (deletion, cell growth assay) PMID:27168121
- rga4: rga4delta (deletion, cell growth assay) PMID:27168121
- rgf1: rgf1delta (deletion, cell growth assay) PMID:16421249
- rhp18: rhp18delta (deletion, cell growth assay) PMID:12724426
- rng10: rng10delta (deletion, cell growth assay) PMID:27168121
- rpl802: rpl802delta (deletion, cell growth assay) PMID:27168121
- rpp101: rpa1- (unknown, Not assayed or wild type, cell growth assay) PMID:2325655
- rpp103: rpp103delta (deletion, cell growth assay) PMID:27168121
- rpp201: rpa2- (unknown, Not assayed or wild type, cell growth assay) PMID:2325655
- rps2601: rps2601delta (deletion, cell growth assay) PMID:27168121
- rqh1: rqh1delta (deletion, cell growth assay) PMID:12724426
- rst2: rst2delta (deletion, cell growth assay) PMID:27168121
- rum1: rum1delta (deletion, cell growth assay) PMID:27168121
- sdh7: sdh7delta (deletion, cell growth assay) PMID:27168121
- sec3: sec3delta (deletion, cell growth assay) PMID:22768263
- sfc7: sfc7delta (deletion, cell growth assay) PMID:27168121
- sib3: sib3delta (deletion, cell growth assay) PMID:27168121
- sog2: sog2-delta1 (partial_amino_acid_deletion, Not assayed or wild type, cell growth assay) PMID:23649273
- spo15: spo15::ura4+ (disruption, Not assayed or wild type, cell growth assay) PMID:10639340
- spo20: spo20-H6 (amino_acid_mutation, Not assayed or wild type, cell growth assay) PMID:15569158
- SPOM_SPAC1F12.06C: SPAC1F12.06cdelta (deletion, cell growth assay) PMID:27168121
- SPOM_SPAC1F12.10C: SPAC1F12.10cdelta (deletion, cell growth assay) PMID:27168121
- SPOM_SPAC23C4.04C (uncharacterized protein): SPAC23C4.04cdelta (deletion, cell growth assay) PMID:27168121
- SPOM_SPAC23D3.17: SPAC23D3.17delta (deletion, cell growth assay) PMID:27168121
- SPOM_SPAC27E2.12: SPAC27E2.12delta (deletion, cell growth assay) PMID:27168121
- SPOM_SPAC31A2.10: SPAC31A2.10delta (deletion, cell growth assay) PMID:27168121
- SPOM_SPAC824.03C: SPAC824.03cdelta (deletion, cell growth assay) PMID:27168121
- SPOM_SPAC8E11.12: SPAC8E11.12delta (deletion, cell growth assay) PMID:27168121
- SPOM_SPBC12D12.05C: SPBC12D12.05cdelta (deletion, cell growth assay) PMID:27168121
- SPOM_SPBC16G5.19: SPBC16G5.19delta (deletion, cell growth assay) PMID:27168121
- SPOM_SPBC19C7.04C: gsr1delta (deletion, cell growth assay) PMID:27168121
- SPOM_SPBC19C7.11: SPBC19C7.11delta (deletion, cell growth assay) PMID:27168121
- SPOM_SPBC685.08: SPBC685.08delta (deletion, cell growth assay) PMID:27168121
- SPOM_SPBC800.14C: SPBC800.14cdelta (deletion, cell growth assay) PMID:27168121
- SPOM_SPBP23A10.11C (circularly permuted 1,3-beta-glucanase): SPBP23A10.11cdelta (deletion, cell growth assay) PMID:27168121
- SPOM_SPCC4G3.03: SPCC4G3.03delta (deletion, cell growth assay) PMID:27168121
- SPOM_SPCC4G3.12C: SPCC4G3.12cdelta (deletion, cell growth assay) PMID:27168121
- srw1: srw1delta (deletion, cell growth assay) PMID:27168121
- ssl1: ssl1delta (deletion, cell growth assay) PMID:10077189
- sti1: sti1delta (deletion, cell growth assay) PMID:27168121
- sus1: sus1delta (deletion, cell growth assay) PMID:27168121
- taf5: taf5-delta242-271 (partial_amino_acid_deletion, Not assayed or wild type, cell growth assay) PMID:9224658; taf5delta579-600 (partial_amino_acid_deletion, Not assayed or wild type, cell growth assay) PMID:9224658; taf5delta3-37 (partial_amino_acid_deletion, Not assayed or wild type, cell growth assay) PMID:9224658
- tam10: tam10delta (deletion, cell growth assay) PMID:27168121
- tbp1: tbp1-D156Y (amino_acid_mutation, Not assayed or wild type, cell growth assay) PMID:27738016
- tef102: tef102delta (deletion, cell growth assay) PMID:27168121
- ten1: ten1delta (deletion, cell growth assay) PMID:27168121
- top1: top1delta (deletion, cell growth assay) PMID:2827111
- top2: top2-250(cs) (unknown, Not assayed or wild type, cell growth assay) PMID:3040264
- trt1: trt1delta (deletion, cell growth assay) PMID:11349150
- tup11: tup11delta (deletion, cell growth assay) PMID:27168121
- ubc8 (ubiquitin conjugating enzyme Ubc8): ubc8delta (deletion, cell growth assay) PMID:27168121
- ubp1 (ubiquitin hydrolase Ubp1): ubp1delta (deletion, cell growth assay) PMID:27168121
- ubp15: ubp15delta (deletion, cell growth assay) PMID:27168121
- ubx3: ubx3delta (deletion, cell growth assay) PMID:27168121
- ulp2: ulp2delta (deletion, cell growth assay) PMID:24818994
- uve1: uve1delta (deletion, cell growth assay) PMID:12724426
- vsl1: vsl1delta (deletion, cell growth assay) PMID:25378562
- wsp1: wsp1delta (deletion, cell growth assay) PMID:27168121
- wtf11: wtf11delta (deletion, cell growth assay) PMID:32032353
- wtf21 (wtf meiotic drive antidote-like Wtf21): wtf21delta (deletion, cell growth assay) PMID:32032353
- wtf7: wtf7delta (deletion, cell growth assay) PMID:32032353
